GO term: ribonucleoside-diphosphate reductase activity, thioredoxin disulfide as acceptor
Species: Mus musculus
Database: Gene Ontology annotations
Description: Catalysis of the reaction: 2'-deoxyribonucleoside diphosphate + thioredoxin disulfide + H2O = ribonucleoside diphosphate + thioredoxin. Thioredoxin disulfide is the oxidized form of thioredoxin.
Identifier: GO:0004748
Parent terms: is a ribonucleoside-diphosphate reductase activity
Aspect: molecular function
Evidence codes: IBA biological aspect of ancestor; IDA direct assay; IEA electronic annotation; IMP mutant phenotype; ISO sequence orthology; ISS sequence or structural similarity

Genes annotated directly (3):
- Rrm2b (ribonucleotide reductase M2 B (TP53 inducible)): contributes to, IDA (has input CDP(3-)) PMID:11517226; ISS (has input CDP(3-); has output dCDP(3-)); ISS (has input CDP(3-); has output dCDP(3-); part of ribonucleoside-diphosphate reductase complex); IEA; 1 more | enables, IDA PMID:11517226; IEA; IBA; ISO
- Rrm1 (ribonucleotide reductase M1): contributes to, IDA (has input CDP(3-)) PMID:11517226; IDA PMID:16861739; ISS (has input CDP(3-); has output dCDP(3-)); ISS (has input CDP(3-); has input ADP(3-)); 2 more | enables, IDA PMID:19176520; IEA; IBA; ISO
- Rrm2 (ribonucleotide reductase M2): contributes to, IDA (has input CDP(3-)) PMID:11517226; IDA PMID:16861739; IDA PMID:19176520; IMP PMID:2684652; 5 more | enables, IDA PMID:16829694; IEA; IBA; ISO

Complexes and other annotated entities (2):
- Ribonucleoside-diphosphate reductase RR1 complex, RRM2 variant: enables, IDA PMID:19176520
- Ribonucleoside-diphosphate reductase RR1 complex, RRM2B variant: enables, IDA PMID:19176520
